Set: increased pancreatic alpha cell number
Species: Mus musculus (genes given as human orthologs)
Database: Harmonizome dataset MPO Gene-Phenotype Associations
Description: increase in the number of the cells of the pancreas that secrete glucagon (Mammalian Phenotype Ontology, MP_0009176)
Link: http://www.informatics.jax.org/searches/Phat.cgi?id=MP:0009176
Set type: phenotype
Association: gene-phenotype associations from phenotyping studies of knockout mice
Measurement: association by various assays depending on phenotype

Genes (14):
- MIR375 (microRNA 375)
- RIMS2 (regulating synaptic membrane exocytosis 2)
- CACNA1D (calcium voltage-gated channel subunit alpha1 D)
- FAH (fumarylacetoacetate hydrolase)
- GCGR (glucagon receptor)
- SEC61A1 (SEC61 translocon subunit alpha 1)
- EIF2AK3 (eukaryotic translation initiation factor 2 alpha kinase 3)
- RAPGEF3 (Rap guanine nucleotide exchange factor 3)
- LEPR (leptin receptor)
- NKX2-2 (NK2 homeobox 2)
- PDX1 (pancreatic and duodenal homeobox 1)
- INS (insulin)
- G6PC3 (glucose-6-phosphatase catalytic subunit 3)
- GDF11 (growth differentiation factor 11)
